# aminoacyl-tRNA synthetase multienzyme complex

Organism: Xenopus laevis
Source: Gene Ontology annotations
Aspect: cellular component
Evidence codes: IEA electronic annotation; ISS sequence or structural similarity

A multienzyme complex found in all multicellular eukaryotes composed of eight proteins with aminoacyl-tRNA synthetase activities (abbreviated as: ArgRS, AspRS, GluProRS, GlnRS, IleRS, LeuRS, LysRS, MetRS where RS is the enzyme, preceded by the amino acid it uses as a substrate) as well as three non-synthetase proteins (p43, p38, and p18) with diverse functions. Several of these subunits are known dimers, so the total polypeptide count in the multisynthetase complex is at least fifteen. All of the enzymes in this assembly catalyze the same reaction, the covalent attachment of an amino acid to either the 2'- or 3'-hydroxyl of the 3'-terminal adenosine of tRNA, but using different substrates.

Genes annotated directly (1):
- mars1.S (methionyl-tRNA synthetase 1 S homeolog): part of, ISS; IEA

Genes annotated directly: part of, IEA (10):
- aimp2.S (aminoacyl tRNA synthetase complex-interacting multifunctional protein 2 S homeolog)
- eprs1.L (glutamyl-prolyl-tRNA synthetase 1 L homeolog)
- qars1.L (glutaminyl-tRNA synthetase 1 L homeolog)
- aimp2.L (aminoacyl tRNA synthetase complex-interacting multifunctional protein 2 L homeolog)
- eef1e1.L (eukaryotic translation elongation factor 1 epsilon 1 L homeolog)
- rars1.S (arginyl-tRNA synthetase 1 S homeolog)
- iars1.L (isoleucyl-tRNA synthetase 1 L homeolog)
- mars1.L (methionyl-tRNA synthetase 1 L homeolog)
- iars1.S (isoleucyl-tRNA synthetase 1 S homeolog)
- eprs1.S (glutamyl-prolyl-tRNA synthetase 1 S homeolog)

Identifier: GO:0017101
Synonyms: aminoacyl-tRNA synthetase complex; multisynthetase complex
Parent terms: is a intracellular protein-containing complex; is a catalytic complex
